GO term: late endosome to Golgi transport
Species: Homo sapiens
Database: Gene Ontology annotations
Description: The directed movement of substances from late endosomes to the Golgi.
Identifier: GO:0034499
Synonyms: prevacuolar endosome to Golgi transport; PVE to Golgi transport
Parent terms: is a retrograde transport, endosome to Golgi; is a Golgi vesicle transport
Aspect: biological process
Evidence codes: IBA biological aspect of ancestor; IMP mutant phenotype

Genes annotated directly (5):
- RAB7B (RAB7B, member RAS oncogene family): involved in, IMP PMID:20375062
- SGSM2 (small G protein signaling modulator 2): involved in, IMP PMID:21808068
- SNX3 (sorting nexin 3): involved in, IBA
- GCC2 (GRIP and coiled-coil domain containing 2): involved in, IMP PMID:16885419; IBA
- SNX12 (sorting nexin 12): involved in, IBA
